# synaptic transmission, GABAergic (GO:0051932)

Organism: Homo sapiens
Source: miEAA, GO Annotations indirect mature

microRNAs (163):
hsa-miR-4698 hsa-miR-6515-3p hsa-miR-4518 hsa-miR-4691-5p hsa-miR-98-5p hsa-miR-6754-5p hsa-miR-20a-5p hsa-miR-6511b-3p hsa-miR-30d-3p hsa-miR-548bb-3p hsa-miR-3529-3p hsa-miR-4469 hsa-miR-500a-5p hsa-miR-3679-3p hsa-miR-548j-3p hsa-miR-599 hsa-miR-24-3p hsa-miR-4658 hsa-miR-6849-3p hsa-miR-4795-3p hsa-miR-4789-5p hsa-miR-6817-3p hsa-miR-497-3p hsa-miR-298 hsa-miR-4758-5p
hsa-miR-17-5p hsa-miR-136-5p hsa-miR-124-3p hsa-miR-6731-3p hsa-miR-6818-5p hsa-miR-6862-3p hsa-miR-548x-3p hsa-let-7a-3p hsa-miR-5011-5p hsa-let-7a-2-3p hsa-miR-4667-3p hsa-miR-153-5p hsa-miR-4778-5p hsa-miR-222-5p hsa-miR-3163 hsa-miR-520d-5p hsa-miR-3118 hsa-let-7b-3p hsa-miR-552-3p hsa-miR-134-5p hsa-miR-335-5p hsa-miR-106b-5p hsa-miR-507 hsa-miR-6888-3p hsa-miR-136-3p
hsa-miR-4284 hsa-miR-4528 hsa-miR-129-5p hsa-miR-26b-5p hsa-miR-3177-5p hsa-miR-6792-5p hsa-miR-424-3p hsa-miR-548aq-3p hsa-miR-6802-3p hsa-miR-6790-5p hsa-miR-4768-5p hsa-miR-6833-3p hsa-miR-144-5p hsa-miR-7110-3p hsa-miR-211-3p hsa-miR-30e-3p hsa-miR-6809-3p hsa-miR-892a hsa-miR-3120-5p hsa-miR-125b-5p hsa-miR-670-3p hsa-miR-4743-3p hsa-miR-548aa hsa-miR-190a-3p hsa-miR-7154-3p
hsa-miR-374a-5p hsa-miR-5584-5p hsa-miR-5582-3p hsa-miR-1470 hsa-miR-1250-3p hsa-let-7f-1-3p hsa-miR-548s hsa-miR-3659 hsa-miR-548z hsa-miR-548d-3p hsa-miR-5692a hsa-miR-6873-3p hsa-miR-567 hsa-miR-548ac hsa-miR-4443 hsa-miR-4503 hsa-miR-6511a-3p hsa-miR-6758-3p hsa-miR-548ah-3p hsa-miR-3065-5p hsa-miR-548t-3p hsa-miR-766-5p hsa-miR-374b-5p hsa-miR-654-3p hsa-miR-382-3p
hsa-miR-511-3p hsa-miR-3680-3p hsa-miR-450b-5p hsa-miR-1238-3p hsa-miR-3678-3p hsa-miR-545-5p hsa-miR-34c-5p hsa-miR-5580-3p hsa-miR-4778-3p hsa-miR-98-3p hsa-miR-548ae-3p hsa-miR-141-5p hsa-let-7f-2-3p hsa-miR-1185-2-3p hsa-miR-1185-1-3p hsa-miR-548h-3p hsa-miR-8063 hsa-miR-4797-3p hsa-miR-8081 hsa-miR-3926 hsa-miR-4264 hsa-miR-1273h-3p hsa-miR-6784-3p hsa-miR-1236-3p hsa-miR-30a-3p
hsa-miR-519d-3p hsa-miR-6792-3p hsa-let-7g-3p hsa-miR-4441 hsa-miR-943 hsa-miR-6749-3p hsa-miR-374a-3p hsa-miR-3924 hsa-miR-4639-3p hsa-miR-6867-5p hsa-miR-548aj-3p hsa-miR-205-3p hsa-miR-765 hsa-miR-524-5p hsa-miR-4691-3p hsa-miR-548am-3p hsa-miR-93-5p hsa-miR-4703-3p hsa-miR-6894-5p hsa-miR-1266-5p hsa-miR-297 hsa-miR-26a-1-3p hsa-miR-335-3p hsa-miR-1238-5p hsa-miR-26a-2-3p
hsa-miR-7159-3p hsa-miR-5197-5p hsa-miR-4270 hsa-miR-627-3p hsa-miR-3164 hsa-miR-548ap-3p hsa-miR-20b-5p hsa-miR-557 hsa-miR-6777-3p hsa-miR-126-5p hsa-miR-6820-3p hsa-miR-6515-5p hsa-miR-574-5p
